Congenital Hepatic Fibrosis
Mus musculus, Rat Genome Database disease ontology annotations

A congenital disorder usually inherited in an autosomal recessive pattern. It affects the hepatobiliary system and the kidneys. It is characterized by liver fibrosis, portal hypertension, and renal cysts. (NCI)

Identifier: DOID:9006697
Synonyms: Congenital Fibrose Liver
Parent terms: is a liver cirrhosis; is a genetic disease
Evidence codes: IMP mutant phenotype; ISO sequence orthology

Genes annotated directly (5):
- Ace (angiotensin I converting enzyme): ISO PMID:20400910
- Ifnl3 (interferon lambda 3): ISO from CTD PMID:28394349
- Pkhd1 (polycystic kidney and hepatic disease 1): IMP PMID:30600684; ISO from ClinVar PMID:16133180; ISO PMID:30507656
- Sox5 (SRY (sex determining region Y)-box 5): ISO from ClinVar
- Ttc21b (tetratricopeptide repeat domain 21B): ISO from ClinVar PMID:25741868
